# GO0031503 protein complex localization

Organism: Mus musculus
Source: miEAA, miRWalk GO mature

microRNAs (3):
- mmu-miR-124-3p
- mmu-miR-29a-3p
- mmu-miR-29b-3p
